domperidone
Rattus norvegicus, DrugCentral

Targets (4):
- Adra1a (adrenoceptor alpha 1A): pIC50 6.55; gpcr
- Adra1b (adrenoceptor alpha 1B): pKi 7.06; gpcr
- Drd2 (dopamine receptor D2): pKi 9.28; gpcr
- Drd3 (dopamine receptor D3): pKi 7.93; gpcr
